nephrolithiasis
Rattus norvegicus, Rat Genome Database, Mammalian Phenotype annotations

calculi (stones) occurring in the kidney

Identifier: MP:0002708
Synonyms: kidney calculi; kidney calculus; kidney stone; kidney stones; nephrolith; renal calculus
Parent terms: is a abnormal kidney morphology; is a abnormal kidney physiology; is a urolithiasis

Genes whose perturbation gives this phenotype (1):
- Vdr (vitamin D receptor): PMID:32231239
